# dolichyl pyrophosphate Glc2Man9GlcNAc2 alpha-1,2-glucosyltransferase activity

Organism: Xenopus laevis
Source: Gene Ontology annotations
Aspect: molecular function
Evidence codes: IEA electronic annotation

Catalysis of the addition of the third glucose residue to the lipid-linked oligosaccharide precursor for N-linked glycosylation; the transfer of glucose from dolichyl phosphate glucose (Dol-P-Glc) on to the lipid-linked oligosaccharide Glc(2)Man(9)GlcNAc(2)-PP-Dol.

Genes annotated directly (2):
- alg10.S (ALG10, alpha-1,2-glucosyltransferase S homeolog): enables, IEA
- alg10.L (ALG10, alpha-1,2-glucosyltransferase L homeolog): enables, IEA

Identifier: GO:0106073
Parent terms: is a dolichyl-phosphate-glucose-glycolipid alpha-glucosyltransferase activity
